Organism: Danio rerio
Source: Gene Ontology annotations
Aspect: cellular component
Evidence codes: IBA biological aspect of ancestor

Genes annotated directly: is active in, IBA (13):
myhz1.1l, myh7l, myh7bb, myhz1.2, myh11b, myh7, myhz1.1, myhz1.3, myha, myh7ba, myh11a, myhb, myh9a

GO term: myosin filament
A supramolecular fiber containing myosin heavy chains, plus associated light chains and other proteins, in which the myosin heavy chains are arranged into a filament.
Identifier: GO:0032982
Parent terms: is a supramolecular fiber
